Transcription factor: ZNF362 (zinc finger protein 362)
Species: Homo sapiens
Database: TFLink, small- and large-scale evidence

Targets (540):
ABCG5, ABI1, ABI3BP, ACP6, ACTR1B, ACVR2A, ADAM19, ADAR, ADGRL1, AFG1L, AGBL2, AGPAT4, AHSA1, AKAP11, AKNAD1, AKT2, AKT3, ALG10, ALG5, ALKBH4, AMBN, ANAPC16, ANKFY1, ANKRD23, ANKRD28,
ANKRD31, ANKRD39, ANP32E, AP2M1, AP2S1, APLP2, APOBEC3D, APOLD1, ARHGAP45, ARID5A, ARLN, ARPC3, ASB5, ATF1, ATG12, ATG13, ATG4C, ATIC, ATOX1, ATP1B1, ATP6V1E2, ATPSCKMT, BABAM1, BANF1, BARHL1,
BARHL2, BCAR3, BCL11A, BCL11B, BCL6, BICRA, BLOC1S5, BLOC1S5-TXNDC5, BLVRB, BNIP5, BPNT1, BRAT1, BRD8, BRPF3, BTRC, C17orf100, C20orf96, C2orf92, C6orf52, CACNA1A, CACNB2, CALD1, CALM1, CALM2, CALM3,
CALR, CAND1, CANT1, CAST, CAV2, CCDC138, CCM2, CCN2, CCNI, CCT5, CDC23, CDC42BPA, CDC42SE2, CDK17, CDKN2A, CDKN3, CEACAM19, CELF4, CHMP6, CISD2, CLASP1, CLASP2, CLIP1, CLN3, CNN1,
COL5A1, COLGALT2, COQ3, CORO1B, CPSF2, CREB1, CREB5, CREBBP, CREBL2, CREM, CRLF3, CRTC2, CRYZL1, CS, CSNK1A1, CSNK1G3, CTC1, CTDSPL, CTH, CUX2, CXorf66, CYP20A1, CYP2D6, DALRD3, DAZAP2,
DBNDD1, DBR1, DCAF1, DCPH1, DCTN6, DCUN1D3, DDX27, DELEC1, DENND3, DHX29, DIP2C, DKKL1, DLG1, DMAC2L, DNAJC7, DNASE1, DNMT1, DPYSL3, DRAM1, DROSHA, DST, E2F2, EBI3, EEF2, EEIG2,
EFHC1, EFHD1, EFR3B, EHBP1, EIF1AD, ELF1, ELMO2, ELOC, EMC3, EN1, ERAP1, ERCC1, ERG28, ERI1, ERI2, EXOSC8, FAM133B, FAM13B, FAM167A, FAM186A, FANK1, FARS2, FAXDC2, FBN1, FBXO16,
FKBPL, FKRP, FLVCR1, FUZ, FZD9, GART, GDF5, GDI2, GLO1, GLYATL1, GM2A, GMFB, GMNC, GMPR, GNAI2, GPLD1, GPR85, GSTCD, GTF2I, GUSB, GYS1, H2BC4, H3C1, H4C1, HARBI1,
HDAC8, HINT2, HLA-F, HNRNPA1L2, HNRNPL, HNRNPLL, HOOK2, HOXB3, HOXB4, HOXD11, HPSE2, HS6ST1, HSPA2, ICA1L, IDH3A, IFI44L, IGF2BP1, IGF2BP3, IL13RA1, IL6, IMPA2, IMPG1, ING3, IRAK1, IRGC,
ISLR2, ITGA5, JADE1, JADE2, JAKMIP2, JMJD4, JPT1, KATNAL1, KDM2B, KDM4A, KIF14, KLC4, KLHDC10, KLK8, KRT19, LCA5, LHX1, LPIN1, LRWD1, LTAP1, LYRM1, LYRM4, MACROH2A1, MAF, MAFF,
MAP3K10, MAP3K13, MAP3K7CL, MAP4K1, MAPK6, MARCHF2, MCL1, MCUB, MDH1, ME2, MED18, MED28, MED6, METTL16, MFN1, MIDEAS, MIGA1, MIS18A, MKI67, MLLT10, MOGS, MORF4L2, MPP2, MSANTD3, MSANTD4,
MSX2, MTO1, MTPAP, MTREX, MTRFR, MYBL2, MYNN, MYO19, MYO1E, MZF1, NAA25, NAB1, NCAPH, NDE1, NDST2, NDUFA10, NDUFB11, NFAT5, NFKBID, NICN1, NKX2-5, NLGN1, NMB, NOP58, NPAS1,
NPTN, NR4A2, NRBP1, NSD2, NSL1, NT5M, NTNG1, NUDCD3, OCEL1, ODF2L, ODF4, OSBPL11, OSBPL1A, OTUD5, PAGR1, PAIP2B, PARP2, PATL1, PCBP1, PCNX2, PCYOX1, PDIA6, PF4, PFAS, PFKFB2,
PHLDB3, PIH1D1, PIK3IP1, PLA2G4C, PLBD2, PLEKHO1, PLPP3, PMM1, PNKP, PNO1, POLD3, POLR3A, POLRMT, PPFIA1, PPP1R13L, PPP2R1A, PPP5C, PRDM16, PRKRIP1, PRR15, PSG11, PSMB2, PSMB4, PTPRR, RAB26,
RABGEF1, RABL6, RACGAP1, RAD1, RAD51B, RBM10, RBM39, RBM5, RBMS2, RBPJ, RCAN1, RCC2, RENBP, REPIN1, REV1, RGL3, RGPD8, RHNO1, RHOBTB3, RHOQ, RMND1, RNF103, RNF149, RPL39L, RPLP0,
RPS20, RPS9, RUFY2, RWDD2B, S1PR1, SAFB2, SAPCD2, SAR1A, SARAF, SAT1, SCN1A, SCN3A, SCNM1, SEMA3A, SEMA6A, SF1, SF3B3, SGF29, SGSM3, SIAE, SIN3A, SIRT7, SKIDA1, SLC12A2, SLC17A5,
SLC20A2, SLC25A46, SLC29A2, SLC2A5, SLC33A1, SLC36A4, SLC8B1, SLC9A1, SLU7, SNAP23, SPA17, SPOP, SPRED2, SPRY1, SPRY4, SQSTM1, SRFBP1, SRP72, SRRM1, SRSF11, SSBP1, SSR3, SSU72, ST13, ST8SIA5,
STAG2, STAR, STARD7, STAT6, STIL, STIP1, STRN4, SUB1, SULT2B1, SUPT5H, SV2B, SYNGR2, SYNM, SYNRG, SYT12, SYTL2, TACSTD2, TATDN3, TBC1D25, TBC1D5, TCF12, TCF3, TCF4, TEAD2, TENM2,
TENT2, TFAP4, TFCP2, TFF3, TGFBRAP1, TGIF1, THG1L, TIAM2, TICAM2, TIMM44, TIMM9, TINF2, TIPE2, TLR5, TMC5, TMED7, TMEM161B, TMEM248, TMEM74B, TNRC6A, TOMM40L, TOR1B, TPRA1, TRABD2A, TRAPPC6B,
TRAV39, TRIB3, TRIM11, TRIM27, TRIR, TRMT10B, TSTD1, TTI2, TTLL5, TXN2, TYK2, UBE2D4, UBE2T, UCK2, UNKL, UQCC1, UQCC4, URI1, USP18, USP33, USP54, UTRN, VAMP8, VASP, VDAC3,
VHL, VHLL, VKORC1, VPS33B, WASHC2A, WDPCP, WDR19, WDR26, WDR43, WWP1, XPNPEP3, XRCC5, YKT6, YOD1, ZBTB22, ZBTB35, ZBTB6, ZEB2, ZIC2, ZMAT1, ZMIZ2, ZMYND10, ZNF106, ZNF114, ZNF184,
ZNF197, ZNF28, ZNF280D, ZNF334, ZNF367, ZNF397, ZNF417, ZNF506, ZNF521, ZNF536, ZNF596, ZNF638, ZNF689, ZYX, ZZZ3
